GO term: indole glucosinolate biosynthetic process
Species: Arabidopsis thaliana
Database: Gene Ontology annotations
Description: The chemical reactions and pathways resulting in the formation of indole glucosinolates, sulfur-containing compounds that have a common structure linked to an R group derived from tryptophan.
Identifier: GO:0009759
Synonyms: indole glucosinolate anabolism; indole glucosinolate biosynthesis; indole glucosinolate formation; indole glucosinolate synthesis
Parent terms: is a glucosinolate biosynthetic process; is a indole glucosinolate metabolic process; is a indole-containing compound biosynthetic process
Aspect: biological process
Evidence codes: IDA direct assay; IEP expression pattern; IMP mutant phenotype

Genes annotated directly (10):
- AT4G08850 (Leucine-rich repeat receptor-like protein kinase family protein): acts upstream of or within positive effect, IMP PMID:35401621
- AT5G44585 (uncharacterized protein): acts upstream of or within positive effect, IMP PMID:35401621
- ATB' GAMMA (Protein phosphatase 2A regulatory B subunit family protein): acts upstream of or within, IMP PMID:27598402
- CYP81F2 (cytochrome P450, family 81, subfamily F, polypeptide 2): acts upstream of or within, IMP PMID:19095898
- CYP83B1 (cytochrome P450, family 83, subfamily B, polypeptide 1): acts upstream of or within, IDA PMID:11553739
- IGMT5 (O-methyltransferase family protein): acts upstream of or within, IMP PMID:27810943
- MYB34 (myb domain protein 34): acts upstream of or within, IMP PMID:15579661
- MYB51 (myb domain protein 51): acts upstream of or within, IMP PMID:17461791
- MYC2 (Basic helix-loop-helix (bHLH) DNA-binding family protein): acts upstream of negative effect, IEP PMID:17616737; IMP PMID:17616737
- WRKY70 (WRKY DNA-binding protein 70): acts upstream of negative effect, IMP PMID:16623907
